Organism: Mus musculus (genes given as human orthologs)
Source: Harmonizome dataset MPO Gene-Phenotype Associations
Set type: phenotype
Association: gene-phenotype associations from phenotyping studies of knockout mice
Measurement: association by various assays depending on phenotype

Genes (7):
- ABCC6 (ATP binding cassette subfamily C member 6)
- CCL13 (C-C motif chemokine ligand 13)
- CCR2 (C-C motif chemokine receptor 2)
- CX3CR1 (C-X3-C motif chemokine receptor 1)
- ENPP1 (ectonucleotide pyrophosphatase/phosphodiesterase 1)
- TUB (TUB bipartite transcription factor)
- UBE3B (ubiquitin protein ligase E3B)

Gene set: retinal deposits
abnormal accumulation of material on the retina (Mammalian Phenotype Ontology, MP_0006187)
Link: http://www.informatics.jax.org/searches/Phat.cgi?id=MP:0006187
